Organism: Xenopus tropicalis
Source: Alliance of Genome Resources disease annotations
Evidence codes: IEA electronic annotation

Associated genes (54):
- adipoq (adiponectin, C1Q and collagen domain containing): marker via orthology, IEA based on ADIPOQ (Hsa), Adipoq (Rno)
- ahsg (alpha-2-HS-glycoprotein): marker via orthology, IEA based on AHSG (Hsa)
- angptl6 (angiopoietin like 6): marker via orthology, IEA based on ANGPTL6 (Hsa)
- atp2b1 (ATPase, Ca++ transporting, plasma membrane 1): marker via orthology, IEA based on ATP2B1 (Hsa)
- atp2b3 (ATPase, Ca++ transporting, plasma membrane 3): marker via orthology, IEA based on ATP2B3 (Hsa)
- bnip3l (BCL2/adenovirus E1B 19kDa interacting protein 3-like): marker via orthology, IEA based on Bnip3l (Rno)
- calb1 (calbindin 1): marker via orthology, IEA based on CALB1 (Hsa)
- cat1 (calcium transporter 1): marker via orthology, IEA based on TRPV6 (Hsa)
- cdkal1 (CDK5 regulatory subunit associated protein 1-like 1): implicated via orthology, IEA based on CDKAL1 (Hsa)
- cyp24a1 (cytochrome P450 family 24 subfamily A member 1): marker via orthology, IEA based on CYP24A1 (Hsa)
- cyp27b1 (cytochrome P450 family 27 subfamily B member 1): marker via orthology, IEA based on CYP27B1 (Hsa)
- cyp2r1 (cytochrome P450 family 2 subfamily R member 1): marker via orthology, IEA based on CYP2R1 (Hsa)
- dcn (decorin): marker via orthology, IEA based on DCN (Hsa)
- gad2 (glutamate decarboxylase 2): implicated via orthology, IEA based on GAD2 (Hsa)
- gck (glucokinase (hexokinase 4)): implicated via orthology, IEA based on GCK (Hsa)
- ggt1 (gamma-glutamyltransferase 1): marker via orthology, IEA based on GGT1 (Hsa)
- gh2 (growth hormone 2): marker via orthology, IEA based on GH1 (Hsa)
- gpx1 (glutathione peroxidase 1): implicated via orthology, IEA based on Gpx1 (Rno)
- hbe1 (hemoglobin subunit epsilon 1): implicated via orthology, IEA based on HBB (Hsa)
- hbe1.2 (hemoglobin subunit epsilon gene 2): implicated via orthology, IEA based on HBB (Hsa)
- hbg2 (hemoglobin subunit gamma 2): implicated via orthology, IEA based on HBB (Hsa)
- hnf1a (HNF1 homeobox A): implicated via orthology, IEA based on HNF1A (Hsa)
- hnf4a (hepatocyte nuclear factor 4 alpha): marker via orthology, IEA based on Hnf4a (Rno) | implicated via orthology, IEA based on HNF4A (Hsa)
- igf1 (insulin like growth factor 1): marker via orthology, IEA based on IGF1 (Hsa)
- igf1r (insulin like growth factor 1 receptor): marker via orthology, IEA based on Igf1r (Rno)
- il10 (interleukin 10): marker via orthology, IEA based on IL10 (Hsa)
- il6 (interleukin 6): implicated via orthology, IEA based on IL6 (Hsa)
- inhba (inhibin subunit beta A): marker via orthology, IEA based on INHBA (Hsa)
- ins (insulin): marker via orthology, IEA based on INS (Hsa)
- insr (insulin receptor): marker via orthology, IEA based on Insr (Rno) | implicated via orthology, IEA based on INSR (Hsa)
- itpr1 (inositol 1,4,5-trisphosphate receptor type 1): marker via orthology, IEA based on ITPR1 (Hsa)
- itpr2 (inositol 1,4,5-trisphosphate receptor, type 2): marker via orthology, IEA based on ITPR2 (Hsa)
- itpr3 (inositol 1,4,5-trisphosphate receptor, type 3): marker via orthology, IEA based on ITPR3 (Hsa)
- lep (leptin): marker via orthology, IEA based on LEP (Hsa)
- lepr (leptin receptor): implicated via orthology, IEA based on Lepr (Mmu)
- lipc (lipase C, hepatic type): marker via orthology, IEA based on Lipc (Rno)
- LOC100494743 (intercellular adhesion molecule 5): marker via orthology, IEA based on ICAM1 (Hsa)
- LOC100494903 (intercellular adhesion molecule 5): marker via orthology, IEA based on ICAM1 (Hsa)
- LOC101735171 (hemoglobin subunit beta-2): implicated via orthology, IEA based on HBB (Hsa)
- LOC116412277 (transient receptor potential cation channel subfamily V member 6-like): marker via orthology, IEA based on TRPV5 (Hsa), TRPV6 (Hsa)
- met (MET proto-oncogene, receptor tyrosine kinase): implicated via orthology, IEA based on Met (Mmu)
- ogg1 (8-oxoguanine DNA glycosylase): marker via orthology, IEA based on OGG1 (Hsa)
- plat (plasminogen activator, tissue): marker via orthology, IEA based on PLAT (Hsa)
- rbp4 (retinol binding protein 4): marker via orthology, IEA based on RBP4 (Hsa)
- retn.3 (resistin, gene 3): marker via orthology, IEA based on RETN (Hsa)
- ryr1 (ryanodine receptor 1 (skeletal)): marker via orthology, IEA based on RYR1 (Hsa)
- ryr3 (ryanodine receptor 3): marker via orthology, IEA based on RYR3 (Hsa)
- srrm1 (serine and arginine repetitive matrix 1): marker via orthology, IEA based on SRRM1 (Hsa)
- tcf7l2 (transcription factor 7 like 2): implicated via orthology, IEA based on TCF7L2 (Hsa)
- trpv5 (transient receptor potential cation channel, subfamily V, member 5): marker via orthology, IEA based on TRPV6 (Hsa)
- trpv6 (transient receptor potential cation channel, subfamily V, member 6): marker via orthology, IEA based on TRPV6 (Hsa)
- uts2 (urotensin 2): implicated via orthology, IEA based on UTS2 (Hsa)
- vdr (vitamin D receptor): marker via orthology, IEA based on VDR (Hsa)
- XB5745823 (uncharacterized XB5745823): implicated via orthology, IEA based on HBB (Hsa)

Further genes annotated to more specific terms (1):
dis3l2

Disease: gestational diabetes
A diabetes mellitus that manifests during pregnancy.
Identifier: DOID:11714
Synonyms: GDM; gestational diabetes mellitus; maternal gestational diabetes mellitus; Pregnancy-Induced Diabetes
Parent terms: is a Pregnancy Complications; is a diabetes mellitus
Child terms with annotated genes: Fetal Macrosomia (1)
